Organism: Rattus norvegicus
Source: Alliance of Genome Resources disease annotations
Evidence codes: IEA electronic annotation

Associated genes (1):
- Cacnb4 (calcium voltage-gated channel auxiliary subunit beta 4): implicated via orthology, IEA based on CACNB4 (Hsa)

Further genes annotated to more specific terms (16):
Cacna1a Kcna1 Kcna10 Kcna2 Kcna3 Kcna4 Kcna5 Kcna6 Kcna7 Scn2a Slc1a1 Slc1a3 Slc1a4 Slc1a5 Slc1a6 Slc1a7

Disease: episodic ataxia
A hereditary ataxia characterized by sporadic bouts of ataxia with or without continuous muscle movement.
Identifier: DOID:963
Synonyms: hereditary episodic ataxia
Parent terms: is a hereditary ataxia
Child terms with annotated genes: episodic ataxia type 1 (8); episodic ataxia type 2 (1); episodic ataxia type 5 (1); episodic ataxia type 6 (6); episodic ataxia type 9 (1)
